Organism: Homo sapiens
Source: Human Protein Atlas

Genes (353):
ACTL6A, HELB, ASCC1, WRAP53, ATRX, RAD51B, ZFYVE26, SMC3, FBH1, MRE11, NUCKS1, SMC5, REV1, ATRIP, UNG, GTF2H3, BRCC3, FEN1, NEIL3, FAAP100, INTS3, KIN, PALB2, SETD2, SHLD1,
APLF, SIRT6, XRCC3, SHLD3, ERCC8, TDP1, KAT5, SMC6, FANCL, RAD1, RAD21, POLD1, EXO5, RPA2, SETX, PSME4, USP47, MORF4L2, MMS19, EYA4, YY1, RNF113A, FANCB, XRCC4, NABP2,
SLX1A, RAD51C, NBN, RAD54B, PCLAF, POLL, FOXM1, CHD1L, UBE2B, CDC5L, VCP, NSMCE4A, MORF4L1, TIMELESS, BRIP1, HTATSF1, POLD2, GTF2H1, RBX1, FH, CHEK1, FANCC, CLSPN, RNF8, SPRTN,
SMG1, FANCA, RUVBL2, APEX2, SFR1, SWSAP1, RPA4, ALKBH1, TICRR, TOPBP1, POLDIP2, PSMD14, RBBP4, BABAM1, ERCC1, RAD52, HERC2, XRCC2, EXOSC10, PNKP, INIP, UHRF1, XPA, TDP2, POLQ,
HDGFL2, PARPBP, TDG, SUPT16H, CDC14B, DTX3L, CYREN, KAT7, ASCC3, CUL4B, GEN1, SFPQ, TAOK3, PPP5C, INO80D, PARP3, LIG4, XPC, ANKLE1, FAAP24, GTF2H2C, ALKBH2, SLF2, EID3, MMS22L,
MCM8, HMGB1, MGMT, CDK7, RAD51, DCLRE1C, RAD23B, CENPX, GTF2H5, HSF1, INO80C, SAMHD1, MBD4, UCHL5, ETAA1, RAD51AP1, USP7, FANCD2, POLE, CDK9, ALKBH3, RRM2B, SHPRH, RIF1, HDAC10,
HPF1, FAM111A, MUTYH, RBBP8, PAXIP1, CDK2, UBQLN4, XRCC6, ERCC2, ACTR8, MLH3, RNF169, DNA2, PWWP3A, ERCC6, MSH2, CINP, RAD51D, CHEK2, DDB2, STUB1, ERCC5, RAD54L, BRCA2, PARP2,
ERCC6L2, LIG1, UBE2A, WDR48, GTF2H4, MUS81, RHNO1, POLD4, CHAF1B, RNF168, NABP1, ZRANB3, WRN, ABL1, POLD3, EYA3, RAD50, FBXW7, UBE2D3, PCNA, MAD2L2, POGZ, MGME1, RNF138, XAB2,
NFRKB, DDB1, POLM, NSMCE2, SMCHD1, AGER, UBE2T, DCLRE1A, PARK7, MSH5, UFL1, CHAF1A, TTC5, BLM, DYRK1B, GTF2H2, ASCC2, PAXX, FZR1, SLX1B, NTHL1, MLH1, SMC1A, ATR, MCRS1,
SMARCAD1, INO80B, POLB, VCPIP1, DDX11, APTX, CGAS, FANCM, SLX4, CETN2, CEP164, HUWE1, BARD1, MPG, FANCF, SETMAR, FBXO6, FANCG, UBR5, MRNIP, SSRP1, EME2, PARP10, XRCC1, UVRAG,
XRCC5, RAD23A, ERCC3, TRAIP, INO80E, PARP1, UBE2W, UIMC1, ABRAXAS1, PIF1, NEIL1, ZBTB1, OTUB1, POLK, RPA3, EME1, BOD1L1, TAOK1, H2AX, PTTG1, RPA1, RTEL1, CENPS, ZSWIM7, TRIP12,
RECQL5, NEIL2, ACTR5, UBE2N, UVSSA, RUVBL1, PMS2, AUNIP, TONSL, FAAP20, BRCA1, RAD18, ELOF1, FANCE, EYA1, ERCC4, SMUG1, FANCI, CUL4A, REV3L, TEX15, FAN1, LIG3, EPC2, NONO,
MSH3, TFPT, NSMCE3, AP5S1, TP53BP1, PRMT6, AP5Z1, BABAM2, PELI1, MCMDC2, OGG1, ADPRS, NSMCE1, NHEJ1, MDC1, SLF1, BCCIP, JMY, WRNIP1, SHLD2, USP1, TREX2, USP51, EXO1, PRIMPOL,
PRKDC, APEX1, SIRT7, RPS3, HELQ, EYA2, POLI, RNF111, PAGR1, EMSY, PARP9, MCM9, MSH6, RFWD3, WHR1, DCLRE1B, POLH, TEX264, PRPF19, POLN, USP10, PMS1, USP28, EXD2, INO80,
HROB, SPIDR, ZGRF1

Gene class: DNA repair
